Transcription factor: ZNF697 (zinc finger protein 697)
Species: Homo sapiens
Database: ChEA3 tissue library, fibroblast
Content: genes co-expressed with the factor in samples of this tissue

Co-expressed genes (300):
ACSL4, BCL2A1, ZC3H12C, SLC39A14, LIF, TRIP12, FGF2, AHCTF1, BTAF1, CAPRIN1, PCNX1, YWHAG, MCL1, DOCK4, SACS, ATP13A3, CSDE1, IPO7, AGO2, TASOR2, SLC35F3, SMURF1, NCKAP1, OGFRL1, RASSF8,
ABHD2, AFG3L2, NUFIP2, EIF4G2, USP12, PTGS2, HEATR1, UBR4, CXCL5, NUP153, CXCL3, DIP2B, RBM12B, DYNC1H1, RBM27, SMCHD1, TNPO1, CAB39, HYOU1, IL24, PDK4, YAP1, G3BP2, PRKDC, CAMSAP1,
PANX1, FAT1, CLTC, SPRED1, ECPAS, UBE3C, KLHL15, UGGT1, CXCL8, AFF4, MEX3C, RP11-256K9.1, TFRC, PANK3, CTNNB1, CDK17, LRRC8C, DDX6, DDX21, ETS2, ADCY8, SND1, PALM2AKAP2, FMNL3, HIPK1,
DNER, PIEZO1P1, RBM12, PDCL3P6, NAMPT, EPC2, USP24, UBFD1, FAM168B, COL4A5, ZNF398, RANBP2, DHX9, ARL5B, SPCS3, TOP2B, RP11-369K17.2, CHD4, AGFG1, AC011225.1, IPO5, ANTXR2, IL4R, CXCL2, SMCR8,
TFPI2, CCL20, IPMK, SLC2A13, RP5-849L7.1, FMNL2, CHD8, PPP4R2, GNA13, MMP10, SP3, TNKS2, LINC02693, HUWE1, SLC6A15, LRIG1, AP004289.2, FNDC3A, TNKS, BMP2, NOP9, LMAN1, CEP170, MED13, CNOT1,
ITGA2, PFKFB3, NOTCH2, XPO1, RP11-478C1.8, DDX3X, COPA, ZFYVE9, ZBED4, UBR5, YME1L1, RP11-728K20.1, STT3B, TOMM70, NUP98, RNF169, SELENOI, UBA6, ZP4, ST3GAL1, TBC1D16, UTP20, MTA2, CTNND1, IGF2R,
HECTD1, BIRC6, PIKFYVE, STRN, ENTPD7, GCN1, PURB, EYA4, SLC45A3, HGF, DLG4, BPNT2, TAOK1, SMARCA5, ZDBF2, ADGRA3, PICALM, PPP3R1, CHIC1, XPO4, SMOX, CDK12, AKAP11, OPA1, VEGFA,
UBE2E1, G0S2, RELCH, UHMK1, USO1, ZDHHC20, ADAR, ABCC4, CDK14, HNRNPU, ABCC1, FBXO28, YES1, ERN1, ATXN7L3, ETS1, MTOR, SEC24A, MRPL49P2, PRPF8, HNRNPK, HTT, AFDN, RLIM, RP11-390G14.1,
AZIN1, HK2, TRAPPC10, NRG1, USP9X, SERPINB4, SH3PXD2B, CAMSAP2, OXSR1, TM9SF3, SLC16A6, CSF2, SPRY4, SMIM13, POLR1A, MAP4K4, AMPD3, NACC1, ITPRIP, PDE8A, HIPK2, TBC1D1, WDR26, RASA3, PHC2,
NUS1, RP11-566K19.11, TCF20, OSGIN2, WDR82, ERRFI1, WDFY3, ARHGEF12, IARS1, CHSY1, TMEM132A, KDM5C, BLTP2, ATRN, ZNF646, CERK, STAG1, TP53BP2, ADO, CLIP2, OBSCN, KIF5B, KDM1A, ITPRID2, RC3H2,
HS2ST1, ANKRD50, AC021106.1, BTBD1, ETF1, PDS5A, HIVEP2, EIF2AK3, CRKL, OTUD4, ICE1, MSN, PTPRK, LRRC59, RAD23BP3, REPS1, IER3, LDB1, KIRREL1, TNFRSF10B, ZZEF1, COL7A1, IL1B, MMP14, ATXN1L,
TNIP1, SH3BP1, MIB1, UBP1, FEM1B, DESI2, HSPA8, DUSP5, CANX, EEF2, NUP205, OCRL, SLITRK6, FBXL19, SUCO, SACK1G, RP1-229K20.5, SCRN1, SLCO1B3, ROBO1, FBXW11, IL11, URB1, ARHGAP42, MACF1
